PMC9050671-41598 2022 10725 MOESM1 ESM.docx-4-ZNF655 ZNF655
Homo sapiens, Enrichr library Rummagene transcription factors

Study: PMC9050671
Set type: gene sets mined from supplementary tables of open-access papers
Resource: https://rummagene.com/

Genes (219):
ABTB3, AGAP3, ANKRD22, ANKRD33, ANKRD45, ANKRD53, ANKS3, ARID5B, ASB10, ASB11, ASB12, ASB6, ASB8, ASB9, ASCC2, BARHL2, BCL6B, BHLHA15, BHLHE41, BOLA2, BOLA2B, BRIP1, CARF, CAVIN1, CERS3,
CERS4, CERS5, CHURC1, CITED4, CNOT6L, CREB3L3, DACH2, DDX54, DMBX1, E2F8, EAF1, EBF3, ELL3, EPC1, ESX1, FIGLA, FOXD4, FOXD4L1, FOXD4L3, FOXD4L4, FOXD4L5, FOXD4L6, FOXN4, FOXQ1, GATA5,
GLIS1, GLIS3, GSC, GSX1, GSX2, HDAC10, HDAC11, HDX, HELZ2, HMBOX1, HMGB4, HMGN5, HSFY1, HSFY2, JADE1, JDP2, JMY, KDM2B, KHDRBS2, KLF14, KLF16, L3MBTL3, LCOR, LCORL, LHX4,
LIN28A, MAF1, MAFA, MBD3L1, MCM8, MCM9, MED30, MED8, MIXL1, MKX, MPLKIP, MXD3, MYOCD, NAA15, NANOG, NANOGP1, NANOGP8, NEIL2, NFXL1, NIFK, NKD2, NKX2-3, NKX6-2, OLIG1, PAXBP1,
PBX4, PCBD2, PCGF6, PGBD1, PGBD2, PHF13, PHF5A, PHF6, POLR2J, POLR2J2, POLR2J3, POLR3H, PRDM6, PTF1A, PYGO2, RBBP8NL, RFX6, RHOXF1, SCRT2, SIX5, SLA2, SMYD1, SNAI3, SNIP1, SOX7,
SPOCD1, SPZ1, TBX10, TCEANC2, TFAP2D, TGIF2LX, TGIF2LY, THAP7, TIGD4, TOE1, TOX2, TRIM15, TWIST2, VGLL2, VSX2, YTHDC1, ZBTB12, ZBTB3, ZBTB34, ZBTB37, ZBTB38, ZBTB45, ZBTB46, ZBTB8A, ZBTB9,
ZDHHC16, ZDHHC21, ZFP1, ZFP2, ZFP28, ZFP41, ZFP57, ZFP82, ZFP90, ZFP91, ZKSCAN3, ZKSCAN4, ZNF121, ZNF124, ZNF136, ZNF160, ZNF25, ZNF276, ZNF280B, ZNF296, ZNF333, ZNF347, ZNF354B, ZNF366, ZNF382,
ZNF383, ZNF384, ZNF394, ZNF397, ZNF408, ZNF420, ZNF426, ZNF436, ZNF445, ZNF449, ZNF454, ZNF48, ZNF486, ZNF488, ZNF496, ZNF506, ZNF512, ZNF513, ZNF524, ZNF557, ZNF558, ZNF566, ZNF582, ZNF597, ZNF606,
ZNF607, ZNF641, ZNF653, ZNF665, ZNF670, ZNF679, ZNF688, ZNF709, ZNF722, ZNF735, ZNF878, ZNF880, ZSCAN10, ZSCAN22, ZSCAN4, ZSCAN5A, ZSCAN5B, ZSCAN5C, ZSCAN5DP
